Relations of Homo sapiens RHD in MSigDB transcription factor motif sets, through Pathway Commons

RHD has its expression controlled by E2F1; GATA1; GATA3; RB1; SMAD1; TFDP1.